Compound: Nomegestrol acetate
Species: Homo sapiens
Database: DSigDB
Evidence: PubChem bioassay activity

Targets (1):
- TDP1 (tyrosyl-DNA phosphodiesterase 1): Potency 4.6109 uM
